# HCC1395 BREAST TenPx15

Organism: Homo sapiens
Source: Enrichr library CCLE Proteomics 2020
Set type: proteins with high abundance in a cell line or tissue by mass spectrometry
Resource: https://portals.broadinstitute.org/ccle

Genes (750):
SPTA1, KLHL42, FBXW11, GUCY1B1, DYM, NCAPG2, KIF3C, SKP1, CPQ, TRMT10A, NCOA7, PPP4R2, SALL1, ANKS6, CFI, CUTA, TYMS, XPO6, DCTPP1, CDR2, PPP4C, CARD19, CEP85L, PIK3R1, SUN2,
L3HYPDH, NUFIP1, KIF1C, GALNT11, ITPK1, RIPOR1, FHL3, FBXO42, XIRP2, GPS1, RNF216, EEF2K, BCL11B, SRA1, DLX1, PATZ1, AKR1C2, MMP2, LMCD1, RIN1, MPV17L2, DYNC1I2, PALM2AKAP2, CHPF2, GIGYF2,
NT5C3B, TPST1, SHF, MEF2B, DYNLT1, UBE3C, SUFU, CAMK2D, RABEP1, SULT1C4, UBAP2L, YWHAG, TRPT1, EVI5L, TIE1, CALD1, DOCK10, SRPX, SH3BP1, CEP170, LRRFIP1, PIK3CD, PLXDC2, SYDE2, KLHL24,
GSTA4, ARNT, SLC2A12, PHACTR4, KAZN, IKZF2, ZYX, BTRC, TP53I11, BDH2, PEG3, CNOT4, ALDH1L2, GTPBP6, ADGRL1, MRTFB, SGTB, HAUS8, EBF1, TIGD1, ZNF526, NETO2, SLC14A1, CNTNAP1, POLI,
THBS4, COL5A1, PADI2, STARD7, TUBB2A, PRPSAP2, P3H1, SDC3, TUBAL3, BPGM, FAM32A, PSME1, COPS2, PDXP, DVL2, PEF1, AASDH, AMZ2, LARP1B, PEX13, DNAJB14, DNAJB5, AKR1B1, LRRFIP2, SLFN14,
ADSS1, TOR1AIP2, PGD, ANAPC11, COL8A1, CLSPN, TNRC6C, KLF10, TCF7, JRK, GGA1, MRTFA, FAM53B, SNAPC4, INHBA, SLC4A10, ZFPM1, MAP1B, FBXO2, TCEAL4, NISCH, FOXRED2, MYL3, PIAS2, PRRX1,
NDE1, PACSIN2, SH3BP5, EDIL3, DISP2, METTL25, PRELID1, TRIM47, SMTN, SVEP1, ERCC1, TSR3, PKM, RTN3, GAPDHS, RPS6KA1, VPS13C, EHD3, TSEN34, SELENOO, IPO4, TLN2, NFATC1, VHL, NUDT3,
SAMTOR, CTBS, GNAO1, AKAP8L, UAP1, SEPTIN3, DRAP1, EIF5A, FBXO7, NAA38, SNAPC1, RBSN, HOOK3, HSF2, RBBP8, STIP1, DPP3, PRRT3, MYL6B, MIA, TUBB6, CDKN2C, E2F7, ZSCAN18, RNF31,
USP5, ATG4B, BAG6, MGP, EMD, CAVIN1, NPR3, PTPN2, MOS, RNF181, GLI3, PGM5, COPRS, DPYSL4, RPAP2, WNK2, ANKRD44, GID4, ZSCAN20, JPH3, HOMER3, PPP1R14B, TUBB3, ACTR3B, DNAJB4,
SYNE3, ASAP1, PRKAR1A, EHBP1, LPIN1, FBXL3, NOTCH2, MOB3C, USP19, MAP4, ZDHHC24, ABCC1, CCS, PATL1, SMYD4, TMEM167B, TNRC6B, MRFAP1, KIF15, ZSCAN26, PRKAR1B, PPP6R2, LMF1, GLMN, STX10,
CYP1B1, MAP1S, NRDE2, G6PD, ZNF821, MVD, PJA2, SLC6A6, KLC2, GBP1, ZMYM6, ALMS1, SULF2, PLCB4, RAB3IL1, RIOK1, C1orf122, MYRF, DCLRE1A, NRBP2, EPB41L2, TRAPPC12, HSPA4L, ATAT1, CHSY1,
DEDD, RAP1GAP, LRP1, PHLDB1, COPS6, ENDOV, GPC1, DLGAP5, COA8, SH3PXD2A, FXR2, MAP2K6, FSCN1, SPTLC3, PLCB1, KCMF1, BGN, SEC14L2, RAP1GDS1, TSPYL1, PPP2R2D, MEF2A, MIF4GD, DCAF6, CENPE,
KCTD21, OSTC, C14orf119, GLIPR1, LMF2, SMC1B, SH3BP5L, RFWD3, FAM50B, SH3PXD2B, CPNE7, ADAM12, FERMT2, NFE2L3, ATG2B, NAA30, MICALL1, USP11, USP4, ADD2, CBLB, TCEAL1, CA1, CTIF, PDCL3,
RILPL1, CRELD2, KATNB1, GPR39, WDR62, ABTB2, NEFH, CDHR2, NUMBL, ZNF791, SSX2IP, COLGALT2, FECH, NCK1, PGLS, SPDL1, MSN, CDC42EP5, MTMR2, ADSL, NFKB1, ZCCHC24, GOPC, KLHL13, MDFIC,
GBE1, FAM114A2, FASTK, CFAP410, SCPEP1, CDC6, TTLL12, COPS8, CEP20, PPP3CA, TSEN15, HAUS7, P3H3, RAD51, TCEA2, WIZ, DOCK11, MAF, ROCK1, OGG1, CHKB, GGT5, NFKBIB, ARHGDIA, UBE2O,
RYK, HACD1, CEP192, DYNC1LI1, BAHD1, DCTN2, GPI, MAPK11, SARM1, TXNL1, DXO, MAP3K6, MKRN1, MLF2, AKR1C1, PLEKHA3, TXN2, ELMO2, EXO1, DNAJB1, NFKBIE, KLHL8, CINP, ANKEF1, SESTD1,
ATP13A1, CAMSAP1, TGFB1I1, CDT1, HLA-DRB5, MORF4L2, FPR2, RPS6KA5, DTL, DOCK1, ATF7, KBTBD7, COL16A1, ARHGAP24, DHPS, ZNF430, ASMTL, OSBP2, NR2C2AP, PHGDH, STARD13, CHMP1B, SLF2, GAS1, KIF1B,
NAA16, ZHX1, LCP1, NDRG3, NFATC4, PRXL2C, IRX5, ASF1A, NACC1, NUDT11, TUBB, NTPCR, CCDC86, SRGAP3, FKBP5, IL37, YWHAH, ARHGEF10, BCAN, CNPY4, KCTD9, SSNA1, IL33, OSBPL10, CUL1,
A2ML1, SIAH1, CCDC102A, KLHL20, PPP2R3A, NFE2L2, TTC7B, PLEKHM2, COL6A2, VIM, RAD54L, TRMT1, BNC2, DNAJB6, GCLM, RNFT1, AMMECR1, RAB36, QTGAL, CEBPE, KDM6B, RNF146, TOMM34, HERC3, COPS5,
OSBPL6, ZC3H12A, PITPNB, DOCK3, ABHD14B, ATP2B2, N4BP1, METTL14, CDO1, PRKAB2, TTBK1, KDM8, RAD23A, IFT27, MAP7D1, THUMPD3, PLEKHN1, ANXA5, ANKRD13D, GSPT1, FBXO11, FBXL8, FRMD3, CCDC91, CC2D1A,
MTMR3, KLHL12, NFKBIL1, PTPN21, SRM, C12orf57, UCHL1, JDP2, FLII, RASA4, FAH, BCL7C, TBC1D4, KLHDC2, TBCD, LAGE3, NAMPT, GLS, TEX11, ERICH1, DES, YAE1, PPP1R7, FHL1, YTHDF2,
KMT2E, CCDC85B, SESN3, COTL1, ZBED1, TRIP6, KANSL1L, COPS7B, HECW1, LDAF1, NASP, RELA, BBS4, CSGALNACT2, STRADA, EMP3, ADH5, MRI1, TRIM62, TWF2, HEATR3, CKS1B, PSAT1, PDLIM5, DOCK4,
AKAP11, DGLUCY, SDC2, LARP6, GLT8D2, SRI, CYLD, SLC33A2, USP15, CARD10, RCCD1, GEMIN5, CAV2, ZNF598, STRAP, IFFO2, C1R, EIF4ENIF1, OTUB1, KCTD3, CBR3, NFKBIA, PCDHB8, CAVIN3, MAP4K4,
CSAD, GDE1, ADCK2, CASTOR1, ACTR10, CRTC1, CASP2, AHSA1, PKN1, ARL2, COPS4, ZNRD2, CDK5, UNC5C, TCEAL3, ZNF385A, FOXC2, SCMH1, ARSA, UBE2E3, IL1R1, TTN, PIAS1, IGFBP5, PDCD2L,
PEX5, JADE1, CAP2, TSPO, GBP3, ANKRD28, TCAF2, HSPB1, SETMAR, KLHDC10, SPART, TEPSIN, MTPN, EBF3, ABCF2, DCLK1, CEBPB, ARHGAP17, THAP4, CDC37L1, ALKBH6, IMPDH1, GAMT, CCNQ, EHD1,
SAMD1, BRAT1, UBR4, RGS3, ICOSLG, MSANTD3, TIGD5, SH3GL1, ZKSCAN8, SAC3D1, PIK3R2, NUDT22, SAYSD1, SLC27A1, KATNAL1, IRS1, DCTN4, FOXJ2, HPRT1, SP7, DDHD1, KATNIP, MDP1, ARMC6, DGKH,
SH2B1, MLH3, ANKRD50, BRD4, NUDC, PRKACA, KLB, NAA35, NTAN1, NFIC, ASPSCR1, RTL8C, IMPDH2, TBCC, COL14A1, MAP7D3, RPP25L, COLGALT1, GET3, PXDN, BCAR3, SHARPIN, ENAH, RYBP, OSBPL9,
AKT1, CDH11, BICC1, TJAP1, BICD1, CCDC88A, UBL4A, FAM114A1, UBE2T, EPS15L1, KLC1, RNF8, TACC1, NFIX, CTSE, MAPDA, GAS2L1, ELL2, CAPZA2, GPATCH2L, SLAMF6, ZBTB46, GTPBP1, ZNF16, SYNM,
MED26, REL, AKT1S1, OSBPL1A, ADAMTS5, TPST2, NFATC3, SBSN, CDC25B, CROT, SCO2, CAV1, FBXL17, HMOX1, FBXO30, PRPH, ABTB3, EHD2, TRMT44, TRIP13, DNLZ, CFAP418, ATXN3, ALDOA, COL1A2,
DPEP3, STK17A, GPRIN1, C11orf68, CEP41, BRK1, KRABD3, PROSER1, KIF5B, COPS3, TAOK2, KLHL26, LGALS1, UBE2H, UBR7, METTL3, ARNT2, ZBTB3, USP13, RIN3, FKBP7, CCDC124, KIF13A, FAM161A, MNX1
